Organism: Xenopus tropicalis
Source: Gene Ontology annotations
Aspect: cellular component
Evidence codes: IEA electronic annotation

Genes annotated directly (1):
- alox5 (arachidonate 5-lipoxygenase): located in, IEA

GO term: nuclear envelope lumen
The region between the two lipid bilayers of the nuclear envelope; 20-40 nm wide.
Identifier: GO:0005641
Synonyms: nuclear intermembrane space; perinuclear space
Parent terms: is a organelle envelope lumen; part of nuclear envelope
